Organism: Candida albicans SC5314
Source: Gene Ontology annotations
Aspect: biological process
Evidence codes: IEA electronic annotation

Genes annotated directly: acts upstream of or within, IEA (4):
CYR1 CSC25 TPK2 TPK1

Further genes annotated to more specific terms (6):
- CBK1 (serine/threonine protein kinase)
- CDC42 (Rho family GTPase)
- HNV1
- SFH5 (Sfh5p)
- SPF1 (ion-transporting P-type ATPase)
- YPT31 (Rab family GTPase)

GO term: regulation of secretion
Any process that modulates the frequency, rate or extent of the controlled release of a substance from a cell or a tissue.
Identifier: GO:0051046
Parent terms: is a regulation of transport
Regulates: regulates secretion
Child terms with annotated genes: positive regulation of secretion (3); negative regulation of secretion (1); regulation of secretion by cell (6)
